GO term: positive regulation of endothelial cell differentiation
Species: Bos taurus
Database: Gene Ontology annotations
Description: Any process that activates or increases the frequency, rate or extent of endothelial cell differentiation.
Identifier: GO:0045603
Synonyms: up regulation of endothelial cell differentiation; up-regulation of endothelial cell differentiation; upregulation of endothelial cell differentiation
Parent terms: is a positive regulation of epithelial cell differentiation; is a regulation of endothelial cell differentiation
Regulates: positively regulates endothelial cell differentiation
Aspect: biological process
Evidence codes: IEA electronic annotation; ISS sequence or structural similarity

Genes annotated directly (1):
- BTG1 (BTG anti-proliferation factor 1): involved in, ISS

Genes annotated directly: involved in, IEA (6):
- ACVRL1 (activin A receptor like type 1)
- BMP6 (bone morphogenetic protein 6)
- GDF2 (growth differentiation factor 2)
- BMP4 (bone morphogenetic protein 4)
- VEZF1 (vascular endothelial zinc finger 1)
- TMEM100 (transmembrane protein 100)
